Bartter disease type 1
Rattus norvegicus, Alliance of Genome Resources disease annotations

A Bartter disease that has material basis in homozygous or compound heterozygous mutation in the sodium-potassium-chloride cotransporter-2 gene (SLC12A1) on chromosome 15q21.

Identifier: DOID:0110142
Synonyms: BARTS1; Bartter syndrome type 1; Bartter syndrome type 1 antenatal; Hyperprostaglandin E syndrome 1; HYPOKALEMIC ALKALOSIS WITH HYPERCALCIURIA 1, ANTENATAL; Hypokalemic alkalosis with hypercalciuria, antenatal
Parent terms: is a Bartter disease
Evidence codes: IEA electronic annotation

Associated genes (1):
- Slc12a1 (solute carrier family 12 member 1): implicated via orthology, IEA based on SLC12A1 (Hsa), Slc12a1 (Mmu)
